GO term: eye photoreceptor cell differentiation
Species: Xenopus laevis
Database: Gene Ontology annotations
Description: The process in which a relatively unspecialized cell acquires the specialized features of a photoreceptor cell, as found in the eye, the primary visual organ of most organisms.
Identifier: GO:0001754
Parent terms: is a photoreceptor cell differentiation; part of eye morphogenesis
Child terms with annotated genes: eye photoreceptor cell fate commitment (2); camera-type eye photoreceptor cell differentiation (1)
Aspect: biological process
Evidence codes: ISS sequence or structural similarity

Genes annotated directly (2):
- stat3.L (signal transducer and activator of transcription 3 gene 1 L homeolog): acts upstream of or within, ISS
- agtpbp1.L (ATP/GTP binding carboxypeptidase 1 L homeolog): acts upstream of or within, ISS

Further genes annotated to more specific terms (3):
- crx.L (cone-rod homeobox L homeolog)
- crx.S (cone-rod homeobox S homeolog)
- ctnnb1.S (catenin beta 1 S homeolog)
